MM370
Homo sapiens, Harmonizome dataset DepMap CRISPR Gene Dependency

Melanoma cell line (Cancer Dependency Map)

Link: https://depmap.org/portal/cell_line/ACH-001566
Set type: cell line
Association: gene-cell line associations by sensitivity of cell line to gene knockdown
Measurement: relative cell proliferation

Genes (445):
REG3G, MTMR9, PLS1, RAB2A, TJP3, ZSCAN31, SYNDIG1, SNX4, OR2M4, SLC22A12, HCFC2, ACRBP, DDR1, CYLC1, CRTC3, MTMR6, TMEM140, TFAP2A, TCF19, EFS, RLF, SLC38A4, KCTD20, C19orf18, NRM,
PKD2L2, MFRP, LRRTM1, TMTC4, NKAIN1, IL12B, KRTAP4-4, COMMD7, ICA1L, PAGE1, BORCS6, SLC2A10, MICAL3, NUP210L, RAB21, WASHC5, ANO3, RSAD2, COMMD4, CORO1C, SPEM1, TTLL11, OR4D11, SLC52A1, ATXN2L,
KRTCAP3, CFAP107, RUNX3, OR52H1, HMHB1, TWF2, LCE3E, KXD1, SAMD7, RANBP3L, SLC39A6, PEX5, IL12A, SPTA1, MSC, SCIMP, OR2Z1, ZBP1, IRF4, MYO5A, LIMA1, ACKR3, TEX35, LCE3B, EPG5,
ADRB1, IP6K1, TMEM79, TICAM2, UMODL1, NR0B2, KDM5A, CPNE4, GPR25, CYP4F11, ABCC5, LCE1D, ZBTB8B, OR2H2, COMMD3, NANOS3, EFCAB5, ZBTB1, SLC15A4, BRAF, IDO1, CXCL13, IL12RB2, SCT, TGIF2LX,
TRPV2, NOVA2, TRNP1, BRME1, ZBBX, RNH1, PAN2, CNTNAP4, OR10Z1, GRIN2B, HTT, PDE4C, ARMCX1, CCDC22, C1QTNF6, ST3GAL3, IFITM10, SDR9C7, VAMP5, RTL8A, BCKDHB, FBXL2, ARNT, MCCD1, BIRC2,
CKAP4, HRC, OR10A5, WDR45B, NUMBL, GCM2, ADGRE2, CD226, MON2, DNAJC13, BORCS5, TCF15, SOCS1, CBX3, ARHGAP9, PEX2, ZDHHC17, SOX10, PEX12, TPRA1, C22orf42, OR4K5, KANK2, FCHSD2, RNFT2,
TECTB, KCNMB1, SOD3, CCS, PSENEN, ANKRD13D, MYL9, OR10R2, CSNK2A1, RNF169, CCL11, CLEC4M, LCP2, HTRA4, ADGRE1, WASHC4, KLRG2, GDA, SLC16A14, IQCF1, LZIC, OR5AP2, TRIM40, TLR1, FGF7,
OR6M1, CLPX, PDS5B, TSPEAR, GNG7, MITF, GPR32, TACC1, CLEC16A, CLIC6, CPVL, EXO1, HOGA1, ELOA, PYCR3, GSTO1, ERVFRD-1, ADGRL4, LRRC26, PRAMEF14, OR10H3, PIP4P2, HMGN3, CALD1, BMP8A,
ARID1A, OR4D1, OR13C3, CLPP, GOLM1, RBM5, GNAS, TCEAL5, ZNF33A, SPAG1, KLF8, FKBP15, ASAP2, PTEN, PSMB9, SYNGR2, MYL12A, VPS35L, XKRX, OR5B17, TEC, ZCCHC7, WNT10A, GALP, SNX8,
PAXIP1, SCAND1, RIMS2, LCE3C, PAGR1, CELA3A, PANK1, CLEC11A, CCDC120, LRRC39, NT5E, VEGFD, PFKFB3, PCDH15, PAGE2, VDAC2, BOD1L1, PKD2L1, PNPLA5, FUT2, TAS1R2, OR6B2, STX6, TLDC2, PTGES,
COL6A2, BORCS8, MIER1, MCCC1, GRM3, IQCF3, ZEB2, SNX17, PEX13, TRIM42, GFRA1, B3GNT9, AVPR1B, DESI2, ZNF257, SPEN, PRG2, MSI2, SERINC2, MORC1, PPP2R2A, MLLT1, CPNE1, OR10G4, RIMS1,
SLC51B, GCNT2, MFSD6L, TRIM49B, OR4A5, MAP1B, OR12D3, PPME1, TCHP, FARP1, SH3BP5, TK2, ABI2, MTHFS, PDC, COMMD2, GRN, NTM, LCE4A, ETV7, TMEM151A, OR4K14, GDF1, OTOS, SMYD1,
WFDC5, BLM, MAP3K7, CEACAM6, DET1, OSCAR, FCHO2, H2BC7, PYM1, CDKL3, OR51A4, ZDHHC24, MROH7, HMX2, UBE2O, LCMT1, CUTA, TMEM63C, C5orf46, KCNJ16, PARP14, LRRC7, ACOT7, ZNF462, PRRX2,
KIF22, OR1Q1, SKIC3, GPR155, PNMA1, CARNMT1, SOX9, YAF2, OR14J1, SEPHS1, HEMK1, BAG4, KRTAP29-1, CD160, LHX5, PTN, OR7C2, ZNF114, MSX1, H2AC1, MLLT11, LCA5, HLA-DMA, PWWP3B, CPAP,
OR5T3, SLC43A2, CBFA2T3, ATG12, DACT1, MORF4L1, KRTAP9-8, FRG2C, CELF5, GALNTL6, NDUFA7, DCSTAMP, SLC13A1, TTLL2, SLCO1A2, ZNF329, RDH16, OR2G3, H3C6, TRAF2, ARHGAP44, GJA8, OR7G2, CRAMP1, KCNE1,
NHLH2, CYP11A1, KRT10, CACNG7, IREB2, CFAP43, RFX4, PLEKHS1, MAP2K1, NCOA4, EIF4E1B, FSIP2, STAB1, TMEM132E, YTHDF2, PMCH, CSDE1, MAP2K2, KCNE2, PRPSAP1, SLC4A5, PPP6C, TAS1R1, MT1F, TOR4A,
ADAMTS5, GAL, WASHC3, SMARCD1, WWOX, PGCKA1, CIC, SPIC, PROKR1, MEIS3, TFCP2L1, PDE6C, MTNR1B, TIPE3, CCIN, UPP2, SLC4A9, EVI2B, SLC39A10, ADRM1, COL13A1, SAR1B, CACNG2, COL23A1, E2F3,
MOGAT1, PLCD4, NAF1, GSDMA, R3HDM4, ZNF484, DEFB115, GALNT16, HCN4, DBX2, OR52B2, HEPACAM, FIBIN, SPAG4, HADH, TTC17, AHNAK, RREB1, NBEAL1, RND1
